GO term: Atg12 conjugating enzyme activity
Species: Canis lupus familiaris
Database: Gene Ontology annotations
Description: Isoenergetic transfer of Atg12 from one protein to another via the reaction X-Atg12 + Y = Y-Atg12 + X, where both the X-Atg12 and Y-Atg12 linkages are thioester bonds between the C-terminal amino acid of Atg12 and a sulfhydryl side group of a cysteine residue.
Identifier: GO:0061651
Parent terms: is a Atg12 transferase activity; is a ubiquitin-like protein conjugating enzyme activity
Aspect: molecular function
Evidence codes: IEA electronic annotation

Genes annotated directly (1):
- ATG10 (autophagy related 10): enables, IEA
